HLF (HLF transcription factor, PAR bZIP family member)
Homo sapiens, ChEA3 tissue library, skin

Content: genes co-expressed with the factor in samples of this tissue

Co-expressed genes (300):
DLG2, TPRG1, FGFR2, GATA3, TET3, NFIB, MPP7, MRTFB, GRHL2, ABLIM1, RORA, GAN, CLEC2A, PPM1L, BCL11B, DSG1, AFF1, KLF8, NEBL, MAP3K1, EMP2, EXPH5, TIAM1, GRIP1, AADACL2,
NMNAT3, SH3RF2, EGR3, DAPL1, BCL11A, PIK3C2B, ETV3, TNFRSF19, SLC16A10, ITM2B, RMND5A, HIPK1, MAF, BCL6, PLEKHA1, FBXW7, CHP2, AC005351.1, VPS36, KMT2E, FOXN3, NIPAL1, PDZD2, FAM135A, PDCD4,
PERP, P2RY14, OTUD7A, PER3, CCDC6, DOCK9, PTGER3, DSC3, SDR42E1, P2RY1, GATM, APCDD1, BPIFC, DAAM1, KLK1, NCOA2, NAB1, MUC15, BMP7, AFTPH, CLIP1, KRT77, AXIN2, KPLCE, FCER1A,
SH3D19, ENDOU, LONRF1, SMARCA2, MAFB, MFSD6, RAPGEF4, CD1A, AC025335.1, ARAP2, RP11-452N17.1, UNC93A, TANC1, WNT16, TET2, BRWD3, ARL5A, NCCRP1, HAL, ATP7A, KLF5, NPNT, YPEL2, ALDH3A2, GPBP1L1,
ZNF273, NECTIN4, SH3BP2, LRATD1, KLF3, C1orf21, HOPX, ID4, PIK3C2G, LGALSL, PCF11, CCDC3, PCMTD1, NFIA, SLC15A1, RAB3D, SASH1, CCL14, L3MBTL4, MBTD1, CPEB2, CLINT1, AUTS2, PARD6G, CYP26B1,
RETREG1, AQP3, CTNNBIP1, N4BP2L1, CLCN3, SCEL, H3-3A, ZC3H6, ALDH2, UBE4B, HIPK3, SIAH1, CXCL14, SPRY1, ZBTB7C, LRRC1, CLEC5A, BARX2, HOOK3, XCR1, ZNF711, ATAD2B, RIC3, TTC39B, ELOVL7,
RELCH, TTC22, MCUR1, FAM13C, JMY, CD207, CCL27, KLRF2, SLC28A3, GCH1, ADGRF2P, IL20RA, PLEKHF2, HOMER2, ANGPTL5, SELENOP, CLDN8, BTC, PPP4R3A, EGLN1, PNRC1, PALMD, CLPX, CD1E, ANO1,
PCDHB4, IL33, LRIT2, LRRC8B, RERGL, MAP4K5, OTUD1, EXOC6B, POF1B, SACK1C, TULP4, IL22RA2, LY6G6C, NPY1R, ITPRID2, C5orf46, CPEB3, LCE5A, CMAHP, ARHGEF26, SLITRK2, ELMOD1, DLG5, LRP4, SLC49A4,
MAL2, PLA2G4D, XG, ATP6V1C2, RNF149, CD9, KIF21A, FHIP1A, PROM2, SLC19A2, YTHDC1, GNAI1, ZC3H11A, GCSAM, HECA, PCDHB14, GSDMA, EPS15, VANGL2, DSC1, YTHDC2, CENPP, TFAP2C, TP53AIP1, CYP4X1,
LSM14A, HYCC2, CNOT6L, PPP1R13B, PCGF3, PPP1R14C, CLCA4, RAB6A, GLTP, IRF2BP2, ZNRF2, UBN2, GAB1, RAB11A, TJP1, RAB14, KLF11, MPZL3, RP11-569G9.7, ZC2HC1A, CA13, REST, GAPT, PGAP1, ANKRD46,
ARHGEF35, SERPINA12, EPPK1, VAV3, NMU, TMEM168, AMY2B, GGTA1P, CNTNAP3B, MKRN1, MAP3K2, ATG2B, IQANK1, CLEC2B, PROS1, GLCCI1, ABI1, FOSL2, TMPRSS11GP, LY75, KL, USP6, HPGDS, SHTN1, CREBBP,
CDON, PUM2, BICRAL, WIF1, MBNL2, ALG13, CXADR, KRT1, ELOVL4, KIF13A, CH507-9B2.9, CILK1, TAF1, KIAA1671, LDLRAD3, PANK1, RTN1, GIPC2, TRIM33, MED13, SPOPL, PPP1R2, EGLN3, C11orf71, PARM1
